postsynaptic endosome
Macaca mulatta, Gene Ontology annotations

An endosomal compartment that is part of the post-synapse. Only early and recycling endosomes are typically present in the postsynapse.

Identifier: GO:0098845
Parent terms: is a endosome; part of postsynapse
Child terms with annotated genes: postsynaptic recycling endosome (8); postsynaptic early endosome (5); postsynaptic endosome membrane (4)
Aspect: cellular component
Evidence codes: IEA electronic annotation

Genes annotated directly (1):
- PIK3C3 (phosphatidylinositol 3-kinase catalytic subunit type 3): is active in, IEA

Further genes annotated to more specific terms (13):
- AKAP5 (A-kinase anchoring protein 5)
- ANP32E (acidic nuclear phosphoprotein 32 family member E)
- AP3M1 (adaptor related protein complex 3 subunit mu 1)
- EEA1 (early endosome antigen 1)
- GRIPAP1 (GRIP1 associated protein 1)
- MKLN1 (muskelin 1)
- RAB11A (RAB11A, member RAS oncogene family)
- RAB11FIP3 (RAB11 family interacting protein 3)
- SNX27 (sorting nexin 27)
- SNX6 (sorting nexin 6)
- STX1B (syntaxin 1B)
- VPS26B (VPS26, retromer complex component B)
- ZDHHC2 (zinc finger DHHC-type palmitoyltransferase 2)
